# lamin filament

Organism: Dictyostelium discoideum
Source: Gene Ontology annotations
Aspect: cellular component
Evidence codes: IBA biological aspect of ancestor; IDA direct assay

Any of a group of intermediate-filament proteins that form the fibrous matrix on the inner surface of the nuclear envelope. They are classified as lamins A, B and C.

Genes annotated directly (1):
- DDB_G0289429 (hypothetical protein): is active in, IDA PMID:30781468; IBA

Identifier: GO:0005638
Synonyms: type V intermediate filament
Parent terms: is a intermediate filament; part of nuclear lamina
